# ATP citrate synthase activity

Organism: Mus musculus
Source: Gene Ontology annotations
Aspect: molecular function
Evidence codes: IBA biological aspect of ancestor; IDA direct assay; IEA electronic annotation; ISO sequence orthology; ISS sequence or structural similarity

Catalysis of the reaction: acetyl-CoA + ADP + H+ + oxaloacetate + phosphate = ATP + citrate + CoA.

Genes annotated directly (1):
- Acly (ATP citrate lyase): enables, IDA PMID:25450640; IDA (part of acyl-CoA biosynthetic process) PMID:25450640; IDA (part of malonyl-CoA biosynthetic process) PMID:25450640; IEA; 3 more

Identifier: GO:0003878
Synonyms: ATP-citrate (pro-S)-lyase activity
Parent terms: is a acyltransferase activity, acyl groups converted into alkyl on transfer
